Organism: Caenorhabditis elegans
Source: WormBase anatomy annotations

Genes expressed here (3):
- egl-18 (Putative transcription factor egl-18): WBPaper00004833
- elt-6 (Transcription factor elt-6): WBPaper00004833
- hcp-3 (Histone H3-like centromeric protein hcp-3): uncertain, WBPaper00005281

Structure: ABalpaaappa
embryonic cell
Identifier: WBbt:0006590
Parent terms: is a apoptotic cell; is a embryonic cell
